Disease: cervix carcinoma
Species: Homo sapiens
Database: Rat Genome Database disease ontology annotations
Description: A cervical cancer that is located in the cervix uteri or located in the cervical area and that has material basis in abnormally proliferating cells derives from epithelial cells.
Identifier: DOID:2893
Synonyms: carcinoma cervix uteri; carcinoma of cervix; carcinoma of the cervix uteri; cervical carcinoma
Parent terms: is a carcinoma; is a cervical cancer
Child terms with annotated genes: cervical adenocarcinoma (5); cervical squamous cell carcinoma (23)
Evidence codes: IAGP association of genotype and phenotype; IDA direct assay; IEP expression pattern

Genes annotated directly (18):
- APEX1 (apurinic/apyrimidinic endodeoxyribonuclease 1): IAGP PMID:19202550
- BAG1 (BAG cochaperone 1): IEP PMID:10047462
- BAK1 (BCL2 antagonist/killer 1): IAGP PMID:12771926
- CCND3 (cyclin D3): IEP PMID:14751136
- CD9 (CD9 molecule): disease progression, IEP PMID:14695144
- EFEMP2 (EGF-like fibulin extracellular matrix protein 2): exacerbates, IEP PMID:24737201
- ERAP1 (endoplasmic reticulum aminopeptidase 1): IAGP PMID:19202550
- FGFR3 (fibroblast growth factor receptor 3): IAGP PMID:10471491; IAGP PMID:11114733
- GSTM1 (glutathione S-transferase mu 1): onset, IAGP PMID:10813720
- GSTT1 (glutathione S-transferase theta 1): susceptibility, IAGP PMID:10813720
- H19 (H19 imprinted maternally expressed transcript): IEP PMID:11997082
- MGMT (O-6-methylguanine-DNA methyltransferase): IAGP PMID:17234722
- PTGS1 (prostaglandin-endoperoxide synthase 1): disease progression, IEP PMID:16803521
- PTK2 (protein tyrosine kinase 2): IEP PMID:14675348
- SPARC (secreted protein acidic and cysteine rich): IDA PMID:16434596
- TAP2 (transporter 2, ATP binding cassette subfamily B member): susceptibility, IAGP PMID:17366619
- TK1 (thymidine kinase 1): IEP PMID:11474248
- TSG101 (tumor susceptibility 101): IDA PMID:10505033; IDA PMID:10600297

Further genes annotated to more specific terms (27):
SPINK1, TP53, TFRC, CCL22, BIRC2, TFF1, FOS, PIK3CA, FOSL1, BRIP1, TIMP2, BAX, TNFRSF4, CD82, MIR31, MIR21, FOXP3, TMBIM6, SMAD3, TYMP, CCR4, CSF1R, STK11, FGF7, TNFSF4,
ADAR, PDPN
